Lucilia sericata: curated Gene Ontology annotations
Source: UniProt-GOA
Evidence codes: EXP inferred from experiment; IDA direct assay

defense response to Gram-positive bacterium (biological process, GO:0050830)
- P86471 (Defensin Lucifensin): involved in, IDA PMID:20542901; involved in, IDA PMID:19921400

extracellular region (cellular component, GO:0005576)
- P86471: located in, IDA PMID:19921400; located in, EXP PMID:25182719; located in, EXP PMID:21560219
